Prdx1
Mus musculus, miEAA, miRTarBase mature

microRNAs (12):
mmu-miR-10a-5p, mmu-miR-10b-5p, mmu-miR-139-5p, mmu-miR-1955-5p, mmu-miR-3082-5p, mmu-miR-3090-3p, mmu-miR-3102-3p, mmu-miR-339-5p, mmu-miR-466i-3p, mmu-miR-5113, mmu-miR-665-3p, mmu-miR-706
